# Bronchitis

Organism: Homo sapiens
Source: Human Phenotype Ontology gene annotations

Inflammation of the large airways in the lung including any part of the bronchi from the primary bronchi to the tertiary bronchi.

Genes with this phenotype in their diseases (15):
- BLM (BLM RecQ like helicase): Bloom syndrome (ORPHA:125, occasional)
- CACNA1C (calcium voltage-gated channel subunit alpha1 C): Timothy syndrome (OMIM:601005, occasional)
- COPZ1 (coat protein complex I subunit zeta 1): severe congenital neutropenia 12 (OMIM:621439, 1/1)
- CRLF1 (cytokine receptor like factor 1): Idiopathic achalasia (ORPHA:930, frequent)
- HLA-DQA1 (major histocompatibility complex, class II, DQ alpha 1): Idiopathic achalasia (ORPHA:930, frequent)
- HLA-DQB1 (major histocompatibility complex, class II, DQ beta 1): Idiopathic achalasia (ORPHA:930, frequent)
- IGHG2 (immunoglobulin heavy constant gamma 2 (G2m marker)): Recurrent infections associated with rare immunoglobulin isotypes deficiency (ORPHA:183675, occasional)
- IGKC (immunoglobulin kappa constant): Recurrent infections associated with rare immunoglobulin isotypes deficiency (ORPHA:183675, occasional)
- ITPR3 (inositol 1,4,5-trisphosphate receptor type 3): immunodeficiency 133 (OMIM:621254, 1/1)
- NOS1 (nitric oxide synthase 1): Idiopathic achalasia (ORPHA:930, frequent)
- RNF168 (ring finger protein 168): RIDDLE syndrome (ORPHA:420741, frequent)
- SERPINA1 (serpin family A member 1): Alpha-1-antitrypsin deficiency (ORPHA:60, frequent)
- SLC34A2 (solute carrier family 34 member 2): Pulmonary alveolar microlithiasis (ORPHA:60025, very rare)
- SYK (spleen associated tyrosine kinase): immunodeficiency 82 with systemic inflammation (OMIM:619381, 1/6)
- TM2D3 (TM2 domain containing 3): neurocardiorenal malformation syndrome (OMIM:621379, 1/1)

Further genes annotated to more specific terms (63):
HYDIN, CARMIL2, IFT140, TNFRSF13B, IL17RA, IL10RB, ATM, TNFRSF13C, RPGR, IL2RG, GUSB, CFAP54, DNAH7, RNU4-2, DNAAF5, DNAAF4, IFT54, NHEJ1, NFKB2, SCNN1G, ALMS1, CR2, SCNN1A, CD79B, RAC2,
MAGT1, ICOS, ODAD2, SMARCA2, CFTR, DRC4, CCDC40, UBAP2L, MGP, NBN, SGSM3, DNAAF1, DPP9, TAFAZZIN, RSPH4A, DRC2, ODAD3, DNMT3B, DNAAF11, DNAI1, CFAP298, GNPTAB, CD19, ICOSLG, POLD1,
DOCK11, TAP1, ZMYND10, ZBTB24, DNAJB13, SEC61A1, CD79A, SPAG1, CCDC39, SCNN1B, RFX7, TAP2, CFAP221

Identifier: HP:0012387
Parent terms: is a Unusual lower respiratory tract infection
Child terms with annotated genes: Recurrent bronchitis (34); Chronic bronchitis (30)
